negative regulation of neuron remodeling
Rattus norvegicus, Gene Ontology annotations

Any process that stops, prevents or reduces the frequency, rate or extent of neuron remodeling.

Identifier: GO:1904800
Synonyms: down regulation of neuron remodeling; down regulation of neuronal remodeling; down-regulation of neuron remodeling; down-regulation of neuronal remodeling; downregulation of neuron remodeling; downregulation of neuronal remodeling
Parent terms: is a negative regulation of neuron maturation; is a regulation of neuron remodeling
Regulates: negatively regulates neuron remodeling
Aspect: biological process
Evidence codes: IMP mutant phenotype

Genes annotated directly (1):
- Bcl11a (BCL11 transcription factor A): involved in, IMP PMID:19616629
